GO term: purine ribonucleoside salvage
Species: Saccharomyces cerevisiae S288C
Database: Gene Ontology annotations
Description: Any process which produces a purine nucleoside from derivatives of it, without de novo synthesis.
Identifier: GO:0006166
Parent terms: is a purine-containing compound salvage; is a nucleoside salvage; is a purine ribonucleoside biosynthetic process
Child terms with annotated genes: inosine salvage (1)
Aspect: biological process
Evidence codes: IBA biological aspect of ancestor; IEA electronic annotation; IMP mutant phenotype

Genes annotated directly (2):
- PRM15 (phosphoribomutase PRM15): involved in, IMP PMID:23670538; IBA
- ADO1 (adenosine kinase): involved in, IEA

Further genes annotated to more specific terms (1):
- ISN1 (IMP 5'-nucleotidase)
